# initiator methionyl aminopeptidase activity

Organism: Pseudomonas aeruginosa PAO1
Source: Gene Ontology annotations
Aspect: molecular function
Evidence codes: IEA electronic annotation

Catalysis of the release of N-terminal initiator methionine from peptides.

Genes annotated directly (2):
- PA2748 (methionine aminopeptidase): enables, IEA
- map (methionine aminopeptidase): enables, IEA

Identifier: GO:0004239
Parent terms: is a aminopeptidase activity
